# spermatogenic failure

Organism: Homo sapiens
Source: Alliance of Genome Resources disease annotations
Evidence codes: IEA electronic annotation

A male infertility characterized by disruption of the process of sperm development from diploid cells into mature haploid spermatozoa.

Associated genes (5):
- CCDC34 (coiled-coil domain containing 34): implicated via orthology, IEA based on Ccdc34 (Mmu)
- DYNLT2B (dynein light chain Tctex-type 2B): implicated via orthology, IEA based on Dynlt2b (Mmu)
- RNF212 (ring finger protein 212): implicated via orthology, IEA based on narya (Dme)
- RNF212B (ring finger protein 212B): implicated via orthology, IEA based on narya (Dme)
- SART3 (spliceosome associated factor 3, U4/U6 recycling protein): implicated via orthology, IEA based on Rnp4F (Dme)

Further genes annotated to more specific terms (116):
ACR, ACTL7A, ACTL9, AK7, AK9, AKAP3, ARMC12, ARMC2, ATG4D, AURKC, BRDT, C14orf39, CATIP, CATSPER1, CATSPERT, CCDC146, CCDC159, CCDC188, CCDC62, CCIN, CEP112, CFAP206, CFAP251, CFAP43, CFAP44,
CFAP47, CFAP54, CFAP57, CFAP58, CFAP61, CFAP65, CFAP69, CFAP70, CFAP91, CNTROB, CT55, CYLC1, DNAH1, DNAH10, DNAH12, DNAH17, DNAH2, DNAH8, DNALI1, DNHD1, DPY19L2, DRC1, DZIP1, FANCM, FBXO43,
FKBP6, FSIP2, GCNA, GGN, HSP90B1, HSP90B2P, IFT74, IQCN, KASH5, KCNU1, KLHL10, LRRC23, M1AP, MEI1, MEIOB, MOV10L1, MSH4, MSH5, NANOS1, NR5A1, NUP210L, PDHA2, PLCZ1, PMFBP1, PNLDC1,
PPP2R3C, QRICH2, RBBP7, RPL10L, SEPTIN12, SEPTIN4, SHOC1, SLC26A8, SOHLH1, SPACA1, SPAG17, SPATA16, SPATA22, SPEF2, SPINK2, SRSF6, SSX1, STAG3, STK33, SUN5, SYCE1, SYCP2, SYCP3, TAF4B, TDRD9,
TEKT3, TERB1, TERB2, TEX11, TEX14, TEX15, TSGA10, TTC21A, TTC29, USP26, USP9Y, WDR19, XRCC2, ZMYND15, ZPBP, ZSWIM7

Identifier: DOID:0111910
Synonyms: SPGF
Parent terms: is a male infertility
Child terms with annotated genes: X-linked spermatogenic failure 9 (1); spermatogenic failure 2 (1); spermatogenic failure 18 (1); spermatogenic failure 20 (1); spermatogenic failure 3 (2); spermatogenic failure 8 (1); spermatogenic failure 19 (1); spermatogenic failure 12 (1); spermatogenic failure 15 (1); spermatogenic failure 7 (1); spermatogenic failure 17 (1); spermatogenic failure 4 (1); spermatogenic failure 22 (1); spermatogenic failure 10 (1); spermatogenic failure 14 (1); spermatogenic failure 11 (1); spermatogenic failure 23 (1); spermatogenic failure 13 (1); spermatogenic failure 5 (1); X-linked spermatogenic failure 2 (1); Y-linked spermatogenic failure 2 (1); spermatogenic failure 1 (1); spermatogenic failure 68 (1); spermatogenic failure 69 (1); spermatogenic failure 70 (1); spermatogenic failure 71 (1); spermatogenic failure 72 (1); spermatogenic failure 73 (1); spermatogenic failure 74 (1); spermatogenic failure 75 (1); spermatogenic failure 76 (1); spermatogenic failure 77 (1); spermatogenic failure 78 (1); spermatogenic failure 79 (1); spermatogenic failure 80 (1); spermatogenic failure 81 (1); spermatogenic failure 82 (1); spermatogenic failure 83 (1); spermatogenic failure 84 (1); spermatogenic failure 86 (1); spermatogenic failure 87 (1); spermatogenic failure 88 (1); spermatogenic failure 89 (1); spermatogenic failure 90 (1); spermatogenic failure 91 (1); spermatogenic failure 92 (1); spermatogenic failure 93 (1); spermatogenic failure 94 (1); spermatogenic failure 95 (1); X-linked spermatogenic failure 4 (1); X-linked spermatogenic failure 5 (1); X-linked spermatogenic failure 6 (1); X-linked spermatogenic failure 7 (1); X-linked spermatogenic failure 8 (1); spermatogenic failure 96 (1); spermatogenic failure 97 (1); spermatogenic failure 98 (1); spermatogenic failure 99 (1); spermatogenic failure 100 (1); spermatogenic failure 101 (1)
